# lysyl-tRNA aminoacylation

Organism: Candida tropicalis MYA-3404
Source: Gene Ontology annotations
Aspect: biological process
Evidence codes: IEA electronic annotation

The process of coupling lysine to lysyl-tRNA, catalyzed by lysyl-tRNA synthetase. The lysyl-tRNA synthetase is a class-II synthetase. The activated amino acid is transferred to the 3'-OH group of a lysine-accetping tRNA.

Genes annotated directly (2):
- KRS1 (lysine--tRNA ligase): acts upstream of or within, IEA
- MSK1 (lysine--tRNA ligase): acts upstream of or within, IEA

Identifier: GO:0006430
Parent terms: is a tRNA aminoacylation for protein translation
